Organism: Homo sapiens
Source: Harmonizome dataset COSMIC Cell Line Gene CNV Profiles
Set type: cell line
Association: gene-cell line associations by copy number variation of gene across cell lines
Measurement: copy number variation by microarray

High copy number (52):
TNS4 KRT28 KRT25 SMARCE1 KRT10 KRT27 KRT26 IGFBP4 GJD3 KRT222 KRT24 KRT10-AS1 TOP2A CCR7 RARA CDC6 RAPGEFL1 WIPF2 LRRC37A11P MSL1 CASC3 LOC100131347 ARL5C NR1D1 PLXDC1
RPL19 CACNB1 STAC2 THRA PSMD3 MED24 FBXL20 MED1 SNORD124 CSF3 LRRC3C GSDMA ORMDL3 GSDMB CDK12 ZPBP2 NEUROD2 PPP1R1B STARD3 TCAP PNMT PGAP3 MIEN1 MIR4728 GRB7
ERBB2 IKZF3

Low copy number (9):
GOLGA6L6, HERC2P7, GOLGA8CP, PRKN, NBEAP1, NF1P2, POTEB, HERC2P3, DEFA10P

Set: CALU-3
